Myopathic carnitine deficiency
Homo sapiens, Enrichr library Rare Diseases AutoRIF Gene Lists

Set type: genes associated with a disease
Resource: https://amp.pharm.mssm.edu/geneshot/

Genes (14):
- C6 (complement C6)
- SLC22A5 (solute carrier family 22 member 5)
- ACADVL (acyl-CoA dehydrogenase very long chain)
- CA2 (carbonic anhydrase 2)
- MADD (MAP kinase activating death domain)
- POLE (DNA polymerase epsilon, catalytic subunit)
- RET (ret proto-oncogene)
- ETFDH (electron transfer flavoprotein dehydrogenase)
- CTNS (cystinosin, lysosomal cystine transporter)
- BCR (BCR activator of RhoGEF and GTPase)
- C2 (complement C2)
- CPT2 (carnitine palmitoyltransferase 2)
- INS (insulin)
- REN (renin)
